Organism: Homo sapiens
Source: DisGeNET, all sources
Class: Disease or Syndrome

Score 0.1 to 0.3 (13):
- CYP27A1 (cytochrome P450 family 27 subfamily A member 1)
- DCTN1 (dynactin subunit 1)
- B4GALNT1 (beta-1,4-N-acetyl-galactosaminyltransferase 1)
- LMNB1 (lamin B1)
- NEFH (neurofilament heavy chain)
- NONO (non-POU domain containing octamer binding)
- NOTCH3 (notch receptor 3)
- PRPH (peripherin)
- RARS1 (arginyl-tRNA synthetase 1)
- SOD1 (superoxide dismutase 1)
- ERLIN2 (ER lipid raft associated 2)
- ZFYVE26 (zinc finger FYVE-type containing 26)
- TGM6 (transglutaminase 6)

Disease: Pseudobulbar Palsy
UMLS: C0033790
